# autosomal dominant nonsyndromic deafness 11

Organism: Homo sapiens
Source: Alliance of Genome Resources disease annotations
Evidence codes: IAGP association of genotype and phenotype

An autosomal dominant nonsyndromic deafness that is characterized by postlingual onset in the first decade of life with a flat or gently downsloping audioprofiles and has material basis in mutation in the MYO7A gene on chromosome 11q13.

Associated genes (1):
- MYO7A (myosin VIIA): implicated, IAGP

Identifier: DOID:0110543
Synonyms: autosomal dominant deafness 11; autosomal dominant nonsyndromic hearing loss 11; DFNA11
Parent terms: is a autosomal dominant nonsyndromic deafness
